# A1 aspartic endopeptidases (A1P)

Organism: Drosophila melanogaster
Source: FlyBase gene groups

Members (13):
CG33128 cathD CG5863 CG17134 Pgcl CG31926 CG10104 CG31928 CG31661 CG6508 CG17283 Bace CG5860

Identifier: FBgg0001403
Parent terms: subgroup of Aspartic peptidases (APEPT)
